Organism: Saccharomyces cerevisiae
Source: YeastEnrichr library GO Biological Process 2018
Set type: genes annotated to a Gene Ontology biological process

Genes (53):
- BST1 (Bst1p)
- SCJ1 (Scj1p)
- UBC1 (E2 ubiquitin-conjugating protein UBC1)
- ACL4 (Acl4p)
- DER1 (derlin)
- RAD6 (E2 ubiquitin-conjugating protein RAD6)
- HRD1 (E3 ubiquitin-protein ligase HRD1)
- UBC7 (E2 ubiquitin-conjugating protein UBC7)
- DSK2 (ubiquitin domain-containing protein DSK2)
- HLJ1 (type I HSP40 co-chaperone HLJ1)
- RPT4 (proteasome regulatory particle base subunit RPT4)
- SEC61 (translocon subunit SEC61)
- UFD1 (polyubiquitin-binding protein UFD1)
- RPT2 (proteasome regulatory particle base subunit RPT2)
- RPT1 (proteasome regulatory particle base subunit RPT1)
- UBX2 (Ubx2p)
- ADD37 (Add37p)
- UFD2 (ubiquitin-ubiquitin ligase UFD2)
- VMS1 (Vms1p)
- PNG1 (peptide-N4-(N-acetyl-beta-glucosaminyl)asparagine amidase)
- YOS9 (Yos9p)
- POF1 (nicotinamide-nucleotide adenylyltransferase)
- UBR1 (E3 ubiquitin-protein ligase UBR1)
- RPT6 (proteasome regulatory particle base subunit RPT6)
- JEM1 (Jem1p)
- ATG19 (Atg19p)
- KAR2 (Hsp70 family ATPase KAR2)
- SGT2 (Sgt2p)
- UBC6 (E2 ubiquitin-conjugating protein UBC6)
- SEC13 (GTPase-activating protein SEC13)
- NPL4 (nuclear protein localization protein 4)
- HRD3 (ubiquitin ligase complex subunit HRD3)
- SSM4 (E3 ubiquitin-protein ligase SSM4)
- CDC48 (AAA family ATPase CDC48)
- RAD23 (Rad23p)
- USA1 (Usa1p)
- DFM1 (Dfm1p)
- EPS1 (protein disulfide isomerase EPS1)
- NAT3 (peptide alpha-N-acetyltransferase complex B subunit NAT3)
- CUE1 (Cue1p)
- RPT5 (proteasome regulatory particle base subunit RPT5)
- MNL2 (putative mannosidase MNL2)
- YDJ1 (type I HSP40 co-chaperone YDJ1)
- LCL2 (Lcl2p)
- CNE1 (calnexin)
- SHP1 (protein phosphatase regulator SHP1)
- HUL5 (ubiquitin-ubiquitin ligase HUL5)
- UBX4 (Ubx4p)
- OTU1 (ubiquitin-specific protease OTU1)
- RPT3 (proteasome regulatory particle base subunit RPT3)
- PBN1 (Pbn1p)
- MNL1 (alpha-1,2-mannosidase MNL1)
- MNS1 (mannosyl-oligosaccharide 1,2-alpha-mannosidase)

Set: ubiquitin-dependent ERAD pathway (GO:0030433)
